Disease: medulloblastoma non-WNT/non-SHH
Species: Rattus norvegicus
Database: Rat Genome Database disease ontology annotations
Description: A medulloblastoma that is characterized as a molecular subtype that is not associated with activation of the WNT pathway or sonic hedgehog (SHH) pathway and TP53 mutations are absent.
Identifier: DOID:0080706
Parent terms: is a medulloblastoma
Child terms with annotated genes: medulloblastoma non-WNT/non-SHH group 3 (13); medulloblastoma non-WNT/non-SHH group 4 (9)
Evidence codes: ISO sequence orthology

Genes annotated directly (8):
- Gps2 (G protein pathway suppressor 2): ISO from ClinVar PMID:27993330
- Smarca4 (SWI/SNF related BAF chromatin remodeling complex subunit ATPase 4): ISO from ClinVar PMID:21163964
- Fbxw7 (F-box and WD repeat domain containing 7): ISO from ClinVar PMID:17575125
- Myc (MYC proto-oncogene, bHLH transcription factor): ISO from ClinVar PMID:22722829
- Crebbp (CREB binding lysine acetyltransferase): ISO from ClinVar PMID:22722829
- Kbtbd4 (kelch repeat and BTB domain containing 4): ISO from ClinVar PMID:27993330
- Kdm3b (lysine demethylase 3B): ISO from ClinVar PMID:24651015
- Ctdnep1 (CTD nuclear envelope phosphatase 1): ISO from ClinVar PMID:22832583

Further genes annotated to more specific terms (11):
- Arid1a (AT-rich interaction domain 1A)
- Ddx3x (DEAD-box helicase 3, X-linked)
- Dnmt3a (DNA methyltransferase 3 alpha)
- Kdm6a (lysine demethylase 6A)
- Kmt2c (lysine methyltransferase 2C)
- Kmt2d (lysine methyltransferase 2D)
- Nras (NRAS proto-oncogene, GTPase)
- Pten (phosphatase and tensin homolog)
- Smarce1 (SWI/SNF related BAF chromatin remodeling complex subunit E1)
- Tbr1 (T-box brain transcription factor 1)
- Zic1 (Zic family zinc finger 1)
